Organism: Rattus norvegicus
Source: Gene Ontology annotations
Aspect: biological process
Evidence codes: IEA electronic annotation; ISO sequence orthology; ISS sequence or structural similarity

Genes annotated directly (2):
- Tnfrsf21 (TNF receptor superfamily member 21): involved in, ISS; IEA; ISO
- Scgb1a1 (secretoglobin family 1A member 1): acts upstream of or within, ISO

Genes annotated directly: involved in, ISO (4):
- Arg2 (arginase 2)
- Ifnl1 (interferon, lambda 1)
- Lef1 (lymphoid enhancer binding factor 1)
- Lilra5 (leukocyte immunoglobulin like receptor A5)

GO term: negative regulation of interleukin-13 production
Any process that stops, prevents, or reduces the frequency, rate, or extent of interleukin-13 production.
Identifier: GO:0032696
Synonyms: down regulation of interleukin-13 production; down-regulation of interleukin-13 production; downregulation of interleukin-13 production; negative regulation of IL-13 production
Parent terms: is a negative regulation of cytokine production; is a regulation of interleukin-13 production
Regulates: negatively regulates interleukin-13 production
